Set: intermediate stratum of AStr
Species: Mus musculus
Database: Enrichr library Allen Brain Atlas
Set type: genes expressed above or below the brain average in a brain structure
Resource: http://www.brain-map.org/

Up-regulated or higher (301):
Acvr2a, Prrx1, Vps54, Cpne2, Entpd1, Hgf, Aqp1, Adora2a, Cd6, Pcolce2, Odad3, Tmc3, Fhl1, Tomm70a, Stim1, MGC50722, Col9a3, Lag3, Dlx6, Gabra2, Slc30a7, Tbc1d9, Wls, Flt3l, Abl1,
Cdh4, Sulf1, Folr1, Tac2, Ddx27, Nat14, SLC22A24, Pax6, Rcn1, Camk1g, Rhbdd1, Scml4, Nxph2, Ssbp2, Sh3bp1, Trp53i11, Gpr83, Tmem138, Gal3st1, Snai2, Ovgp1, Gpr171, Runx3, KIAA2022, Catsperb,
Clip4, Pitx1, Tlr1, Krt23, Helb, Prr3, Arx, Klf5, Slco2b1, Mdp1, Dab2ip, Irak4, Pif1, Zfp830, Blnk, Dhx34, F13a1, Mfge8, Slc5a3, Crhr2, C1ORF123, Six3, Pgbd1, Traip, Ltn1,
Ptger4, Tex10, Dock10, Arhgap19, Selplg, Fmo5, Bcorl1, H1f8, Pcdh19, Elk3, P2rx7, Ar, Ttr, Higd1b, Or11h6, Tekt4, Rps6ka2, Mertk, Slc2a10, Dpy19l3, Cox18, Klk9, L2hgdh, Rps6ka5, Pdyn,
Glt8d1, Meaf6, Ppp1r9a, Amigo3, Cep70, Npc2, Ror1, Xpo7, Gpr101, Efnb1, Cd68, Slc4a5, Ecel1, Tmem237, Pla2g5, Ptpdc1, Guca2a, Mindy4, Bst1, Kl, Cryzl1, Mxd4, Mef2b, Ptprc, Ascc2,
Emx2, Tmem72, Pbxip1, Rgs2, Abcg8, Prlr, Adcy5, Cdo1, Rrs1, C12ORF66, Prkacb, Ikzf3, Lpcat3, Gemin4, Npl, Ric8b, Chchd6, Rdh5, Pcgf1, Wdr86, Penk, Trpc4ap, Tecta, Mbtd1, Lmo7,
Dmc1, Man1a, Phc1, Rsph4a, Pdia3, Gmip, Csrnp2, Zfp473, Chl1, Gstz1, Dnajc24, Snrnp27, Abcb10, Wfs1, Cldn1, Ilf2, Fgf14, Mrps5, Efs, Slc31a1, Exd1, Col6a1, Cldn2, Slk, Npy2r,
Limd1, TP53BP2, Junb, Tgm6, Cd28, Slc26a2, Scn5a, Cab39l, Prph, Rgl1, Rarb, Otulinl, Calml4, Crtc2, F5, Smarcd3, Trpm3, Qtrt1, C11ORF97, Tmem35a, St14, Zfp92, Rgs9, Wfdc2, Gpr88,
Thyn1, ZNF280B, Prr15, Thbs3, Spata13, DEFB116, Diablo, Cpa3, Bcl3, Lcmt1, Tceal5, Spink8, RNASET2, Tacr1, Gcn1, Stk26, Rxrg, Polr2k, Fbxo46, Pnck, Filip1, Gas2l3, Or51i1, Pde10a, Araf,
Smarcc1, Acss3, Npat, Fam110c, Psph, Ankfn1, Gcm2, Htr1b, Acaa2, Otx2, Sesn3, Tceal9, Irx6, Kif23, Nras, Siglecg, Doc2b, Gps2, Nagk, Gad2, Traf1, C11ORF96, Csf3r, Heph, Fndc3a,
Utp4, Spg21, Ltv1, CDK11A, Insyn2a, Otof, Xrcc6, Ggh, Armc9, Slc22a14, Riok3, Dkc1, Xpr1, Cfap65, P2ry12, C1ORF85, Bnc1, Plscr3, Efna1, Abca8b, Fxyd1, Col7a1, Drd1, Lypd1, Ulbp1,
Ssr3, Msx1, Vcam1, Lamb3, Lancl2, Pcsk9, C10ORF90, Eif2ak3, Blcap, Drp2, Adgra2, Ankrd29, Gm2a, Drd2, Cep55, Tmem9, Acy3, Rbsn, Tmprss7, Kptn, Ephx2, Fzd10, Sox8, Cpne5, Mphosph6,
AMELY

Down-regulated or lower (300):
Hivep1, Nt5c1a, Itga7, Trim68, Kcnip4, Slc7a6os, Invs, Hao1, Urod, Cd14, Fig4, Rab39b, Rasip1, Pdik1l, Anxa4, Gtpbp8, P2ry10, Ppp1r14d, Fgf23, Fcgr2b, TPD52L3, Phospho1, Ghdc, St18, Slc61a1,
Fbxo32, Clcn7, Msl1, Fut7, Ggct, Ctrl, Pir, Klk6, Riok1, Usp39, C11ORF52, Snx6, Erc1, Mcc, Cst8, Hacd1, Kcnj8, Mxd3, Styxl1, Dennd4b, Prdm14, Golgb1, Eif2s2, G6pdx, Pld5,
Rab38, C20ORF196, Tespa1, Jam2, Klkb1, Tmem169, Clock, Pla2r1, Tcf7l1, Zcchc17, Bicd1, Ptger1, Ddx11, Apeh, Krtcap3, Nus1, Rpp30, Cntn6, Akap12, Fam78b, Pmp22, Cox7b, Pou2f3, Kif13a, Pak4,
Elmod2, Sufu, C7ORF62, Dtwd2, Whamm, Prrx2, Mmp7, Phactr4, Lpcat1, Kdm4d, Rbm27, Sfrp2, Sigirr, Coxfa4l2, Tstd2, Tektl1, Ngrn, H1f3, Arhgef10l, Gtse1, Cdkn2b, Tmf1, Casp9, Gpr179, Larp4,
Grid2ip, Gpr65, Klhl1, Pym1, Mapkap1, Or10q1, Zc4h2, Hoxb6, Zfp30, Tll2, Kcne5, Il17rb, Hormad1, Rad17, Mkrn3, Tpcn2, Jkamp, Fam170b, Tspan6, Incenp, Msto1, Lrp2bp, Ccne2, Lrrc3c, Ncf4,
Trmt11, Nfatc2, Prkca, Pm20d2, C1ORF174, Dcun1d4, Itga2, Hck, Gpc2, Meox2, Slc25a39, Crygn, LOC102723899, Smarcd2, Kcnip1, Nfatc1, Pias3, Myh13, Lctl, D2hgdh, Ubash3a, Slc20a2, Rnf166, Hus1, Hoxa10,
Prodh2, Lhx5, Fmo3, Pdcd2l, Ubqlnl, Scrt2, Adamtsl4, Pappa2, Plekhm3, Crbn, Plcb4, Ints4, Mga, Spice1, Ttll10, Bpifa1, Ephb3, Srprb, Rab33a, Uap1, Snx19, Lamtor3, Ubxn2a, Psmg3, Vwde,
Oxa1l, Ctif, Tnfrsf14, Utp3, Cdx4, Pign, Lrig3, Zbtb7b, Atpaf2, Cpsf2, Ttn, Pilra, Timm10, Ube2e2, Tpra1, Zfand2a, Mmp3, Tubgcp4, Ociad1, Rnf144a, B3gnt5, Mul1, Mrpl19, Prpsap2, Sfn,
Lats1, Scand1, S100a4, Grhl2, Ints12, Abt1, Myc, Sowahb, C1ORF52, Reg3g, Ttll12, Mkrn2, Ppp1r3f, Chrna3, Tmem89, Ighmbp2, Hhat, Nhlrc1, Sall4, Decr1, Folr2, Il15ra, Zfp750, Brf2, Pik3ap1,
Mab21l2, Mier1, Nubp2, Smc1a, Vars1, Trip11, ZNF449, B4galnt2, C9orf72, Wdhd1, Slain2, Shcbp1, Cabp4, Insl6, SIAH1, Apoc2, Ermp1, Gba1, Sh3bgrl2, Pex13, C14ORF80, Lrig1, Eif3k, Sox15, Fcrla,
Lrrtm2, Samd10, Plscr5, Padi2, Rbbp5, Suox, Ttf2, Kcnj11, Zbtb25, Cdk2ap2, Ibsp, Tm9sf4, Ufsp2, Cited1, Irx4, Epyc, Adad2, Poldip2, Irf7, Plg, Chtf18, Klf15, Utf1, Tonsl, Bend5,
Sftpc, C2ORF49, Arhgap12, Impdh1, Ccl17, Cdk15, Rab7b, Rtn4ip1, Tomm40l, Aifm1, Cyb5d1, Cdr2l, Zfp1, Senp5, Pip5kl1, Stambpl1, Nrbp1, Vwce, Or10v1, Crlf2, Ppp4c, Ccdc120, Lmod2, Nos2, Dmbx1
